# PRDM13 (PR/SET domain 13)

Organism: Homo sapiens
Source: ChEA3 tissue library, brain
Content: genes co-expressed with the factor in samples of this tissue

Co-expressed genes (300):
IGDCC3, RPS13, CTB-63M22.1, AC016739.2, RPS2, RPS21, RPS24, PCDH8, RPL36, RPL10A, RPSA, CTD-2287O16.1, RPL13A, RPL12, RPL11, RPL22, RPL13, RP11-864N7.2, IRX3, RPS16, HES5, AC010970.2, NACA, RGMA, ZNF90,
RPL32, RPL28, RPL35, NOP53, ACKR3, SOX3, RPLP0P2, FAU, RPL23, RPL7A, RPS29, AC090498.1, RPS26, RPS25, RP11-452G18.2, RPL17, RPL24, RPL38, AC006386.1, AC012005.1, RPLP2, ANP32B, RANBP1, RPL27, IGF2BP1,
AC018738.2, RPL18, RPS17, RP11-36C20.1, LRRC75A, RPL17-C18orf32, NACA4P, FAM110A, RPL19, RP11-621K7.1, RPS6, ATP5F1AP2, FBL, RPS28, RPL26, RPS20, STAB1, HNRNPM, RPL35A, TSPAN18, RACK1, PABPN1, BTF3, RPL6, RPL3P4,
CENPV, RPS12, HS3ST3A1, CRABP2, ECI1, SNRPD1, RPL23A, POU3F2, HOXB4, RPS8, RP4-765C7.2, SNRPF, TRBV22OR9-2, RP11-221H10.1, CTD-2206N4.1, CT476828.1, CT476828.10, CT476828.12, CT476828.13, CT476828.14, CT476828.16, CT476828.17, CT476828.18, CT476828.19, CT476828.2,
CT476828.23, CT476828.24, CT476828.25, CT476828.3, CT476828.4, CT476828.6, CT476828.9, RP11-344N17.13, DUX4L1, DUX4L2, DUX4L3, DUX4L5, DUX4L6, RP11-183E24.1, LL22NC03-48A11.14, TRAJ59, TRGV11, RP11-266I3.7, PRYP4, SNRPGP7, TSPY25P, RFPL4AP7, RP11-94P11.3, RP11-73B2.3, RP1-139G21.4,
RP11-148O7.2, RP11-23B5.2, RP11-366N18.5, SPRR2C, CTD-3216D2.4, GU182353.5, GU182355.5, AC005042.1, AC006499.9, AC008622.1, AC010518.2, AC011380.1, AC012363.1, AC016734.1, AC022210.1, AC026449.1, AC055866.1, AC063956.1, AC063956.2, AC069499.1, AC073130.2, AC098784.1, AC104581.1, AC105009.1, AL135842.1,
AL138751.1, AL158839.1, AL162426.1, AL356135.1, AP001888.1, CH17-184J24.5, CR759815.1, CR847794.1, CT476828.15, CT476828.7, CT476828.8, GU182339.12, GU182339.6, GU182343.5, GU182347.12, GU182352.6, GU182354.3, GU182354.5, GU182358.3, IGHD1-1, IGHD1-14, IGHD1-20, IGHD1-26, IGHD1-7, IGHD1OR15-1A,
IGHD1OR15-1B, IGHD2-15, IGHD2-2, IGHD2-21, IGHD2-8, IGHD3-16, IGHD3-22, IGHD3-3, IGHD3-9, IGHD4-11, IGHD4-17, IGHD4-23, IGHD4-4, IGHD4OR15-4A, IGHD4OR15-4B, IGHD5-12, IGHD5-18, IGHD5-24, IGHD5-5, IGHD5OR15-5A, IGHD5OR15-5B, IGHD6-13, IGHD6-19, IGHD6-25, IGHD6-6,
IGHD7-27, IGHVIII-22-2, MICG, NMTRS-TGA3-1, RP1-66C13.2, RP11-145M9.2, RP11-157B13.10, RP11-324E6.8, RP11-467N20.8, RP4-655C5.7, RP6-166C19.18, RP6-166C19.23, TEX28P1, TEX28P2, TRBD1, TRDD1, TRDD2, TRDD3, USP9YP24, VN1R105P, WI2-1043J20.1, XXBAC-BCX105G6.11, ZNF736P12Y, IGHJ1P, IGLV3-30,
IGHD2OR15-2A, IGHD2OR15-2B, ELOCP12, ELOCP6, GU182360.3, RP11-1437A8.2, KRT18P53, RP11-395E19.5, RP11-586K12.7, AL049872.1, AC018902.1, RP11-564H18.1, TSPY16P, RP5-1021I20.7, AC007322.5, REXO1L9P, CH17-184J24.3, CH17-184J24.4, CH17-220P3.1, CH17-220P3.2, CH17-220P3.3, RP11-453N3.7, TSPY18P, TSPY19P, RP11-651H2.1,
TRBJ2-1, MTND1P1, IGKV2-36, RP11-468N14.3, ELOCP35, RP11-552E4.4, RP11-434J24.3, TSPY21P, PRR20FP, IGHVII-67-1, IGLJ4, RP11-163I18.2, RP6-166C19.17, RP6-166C19.20, AC009121.1, RP11-147B8.3, IGHVIII-26-1, IGHVIII-25-1, IGHV3-65, IGHV1-14, RP11-413N13.1, ZYXP1, LL22NC03-102D1.16, RP11-790L1.3, IGHVIII-67-3,
AC078974.2, HSFY7P, HSFY8P, AC010518.3, RP11-373F14.1, LCE3B, IGKV2-4, MTND2P3, RP11-736K12.1, RP11-56L13.6, CT47A6, RP11-443C10.3, IGHJ2P, IGHVII-65-1, RP11-390C19.1, IGLV3-7, RP11-726G23.6, RP11-429G17.2, RP11-467N20.11, MTND3P20, KRTAP9-10P, AC003958.6, IGHV1OR16-2, RP11-417P24.1, RP11-378N18.1
